KRTAP9-2 (Homo sapiens): relations recorded in MSigDB transcription factor motif sets

KRTAP9-2 has its expression controlled by FOXO4; SREBF1.